PMC3470785-NIHMS377161-supplement-3.pdf-592-ZNF597 ZNF597
Homo sapiens, Enrichr library Rummagene transcription factors

Study: PMC3470785
Set type: gene sets mined from supplementary tables of open-access papers
Resource: https://rummagene.com/

Genes (37):
ABCG2, ACAT1, ANXA11, AQP6, ARL5A, ARL6IP5, BNC2, BTG2, CFAP107, COX7A1, CSNK1G2, CSRNP2, CTSG, DIABLO, GNAS, HECA, KLHL25, KRT24, MTCP1, MYL2, NKTR, NRM, OFD1, OGDHL, PARL,
PI4K2A, PLA2G5, PTAFR, RAB33A, RNF13, RSRC1, SQSTM1, TPMT, UBA52, UBL4B, USP5, YIPF2
